Gene set: DG(16:1n7/0:0/20:4n6)
Species: Homo sapiens
Database: Harmonizome dataset HMDB Metabolites of Enzymes
Link: http://www.hmdb.ca/metabolites/HMDB56167
Set type: metabolite
Association: protein-metabolite associations by manual literature curation
Measurement: association by literature curation

Genes (108):
AGK, AKAP13, ARAF, ARHGAP29, ARHGAP45, ARHGEF2, ARHGEF28, AWAT1, AWAT2, BRAF, CDC42BPA, CDC42BPB, CDC42BPG, CDIPT, CDS1, CDS2, CEL, CHPT1, CIT, DAGLA, DAGLB, DEF8, DGAT1, DGAT2, DGAT2L6,
DGKA, DGKB, DGKD, DGKE, DGKG, DGKH, DGKI, DGKK, DGKQ, GAL3ST1, GMIP, KSR1, KSR2, LIPC, LIPE, LIPF, LIPG, LPL, MOGAT1, MOGAT2, MOGAT3, MYO9B, PCYT1A, PGS1, PITPNM1,
PLCB1, PLCB2, PLCB3, PLCB4, PLCD1, PLCD3, PLCD4, PLCE1, PLCG1, PLCG2, PLCH1, PLCH2, PLCZ1, PLEKHM1, PLEKHM3, PLPP1, PLPP2, PLPP3, PNLIP, PNLIPRP1, PNLIPRP2, PNLIPRP3, PNPLA2, PNPLA3, PNPLA4,
PRKCA, PRKCB, PRKCD, PRKCE, PRKCG, PRKCH, PRKCI, PRKCQ, PRKCZ, PRKD1, PRKD2, PRKD3, RAF1, RAPGEF2, RASGRP1, RASGRP2, RASGRP4, RASSF1, ROCK1, ROCK2, SGMS1, SGMS2, SLC27A1, STAC3, TNS2,
TRPC3, TRPC6, TRPC7, UNC13A, UNC13B, UNC13C, VAV2, VAV3
